sadenosylmethionine
Homo sapiens, Harmonizome dataset GeneRIF Biological Term Annotations

Set type: biological term
Association: gene-biological term associations from literature-supported statements describing functions of genes
Measurement: association by literature curation

Genes (15):
ABCB1 AMD1 BHMT CASP8 CBS COL1A2 COMT GFER HMOX1 LCMT1 MAPK14 MAT2A SHMT1 STAT1 TPMT
